# Autosomal recessive mendelian susceptibility to mycobacterial diseases due to complete RORgamma receptor deficiency ORPHA:477857

Organism: Homo sapiens
Source: Enrichr library Orphanet Augmented 2021
Set type: genes associated with a disease
Resource: http://www.orphadata.org/

Genes (101):
- ABCG1 (ATP binding cassette subfamily G member 1)
- ACTR3C (actin related protein 3C)
- ADH1C (alcohol dehydrogenase 1C (class I), gamma polypeptide)
- AQP3 (aquaporin 3 (Gill blood group))
- AZGP1 (alpha-2-glycoprotein 1, zinc-binding)
- AZGP1P1 (AZGP1 pseudogene 1)
- BDH1 (3-hydroxybutyrate dehydrogenase 1)
- C4BPA (complement component 4 binding protein alpha)
- CD2 (CD2 molecule)
- CD3D (CD3 delta subunit of T-cell receptor complex)
- CD3E (CD3 epsilon subunit of T-cell receptor complex)
- CD40LG (CD40 ligand)
- CD5 (CD5 molecule)
- CD6 (CD6 molecule)
- CD8A (CD8 subunit alpha)
- CD8B (CD8 subunit beta)
- CDC50B (cell division cycle 50 P4-ATPase accessory subunit B)
- CEACAM1 (CEA cell adhesion molecule 1)
- CLIC5 (CLIC family member 5)
- CRB3 (crumbs cell polarity complex component 3)
- CXCR6 (C-X-C motif chemokine receptor 6)
- CYP4F12 (cytochrome P450 family 4 subfamily F member 12)
- CYP4F3 (cytochrome P450 family 4 subfamily F member 3)
- DAPK2 (death associated protein kinase 2)
- DENND1C (DENN domain containing 1C)
- DENND2D (DENN domain containing 2D)
- ECHDC2 (enoyl-CoA hydratase domain containing 2)
- ELAPOR1 (endosome-lysosome associated apoptosis and autophagy regulator 1)
- ELF3 (E74 like ETS transcription factor 3)
- EPHA1 (EPH receptor A1)
- EPHX2 (epoxide hydrolase 2)
- F5 (coagulation factor V)
- FAAH2 (fatty acid amide hydrolase 2)
- FAM110C (family with sequence similarity 110 member C)
- FAM3B (FAM3 metabolism regulating signaling molecule B)
- FBP1 (fructose-bisphosphatase 1)
- FMO5 (flavin containing dimethylaniline monoxygenase 5)
- GGT6 (gamma-glutamyltransferase 6)
- GIMAP5 (GTPase, IMAP family member 5)
- GIMAP7 (GTPase, IMAP family member 7)
- GZMA (granzyme A)
- GZMK (granzyme K)
- HGD (homogentisate 1,2-dioxygenase)
- HMGCS2 (3-hydroxy-3-methylglutaryl-CoA synthase 2)
- IGHA1 (immunoglobulin heavy constant alpha 1)
- IGHA2 (immunoglobulin heavy constant alpha 2 (A2m marker))
- IYD (iodotyrosine deiodinase)
- JAML (junction adhesion molecule like)
- KCNQ1 (potassium voltage-gated channel subfamily Q member 1)
- KDF1 (keratinocyte differentiation factor 1)
- KLRB1 (killer cell lectin like receptor B1)
- LCN2 (lipocalin 2)
- LINGO4 (leucine rich repeat and Ig domain containing 4)
- LLGL2 (LLGL scribble cell polarity complex component 2)
- LRG1 (leucine rich alpha-2-glycoprotein 1)
- MGAT4A (alpha-1,3-mannosyl-glycoprotein 4-beta-N-acetylglucosaminyltransferase A)
- MIA2 (MIA SH3 domain ER export factor 2)
- MOGAT2 (monoacylglycerol O-acyltransferase 2)
- MPP7 (MAGUK p55 scaffold protein 7)
- MPZL2 (myelin protein zero like 2)
- MPZL3 (myelin protein zero like 3)
- MUC20 (mucin 20, cell surface associated)
- PATJ (PATJ crumbs cell polarity complex component)
- PDZK1IP1 (PDZK1 interacting protein 1)
- PIGR (polymeric immunoglobulin receptor)
- PLA2G4F (phospholipase A2 group IVF)
- PLAAT4 (phospholipase A and acyltransferase 4)
- PLIN5 (perilipin 5)
- PRKCH (protein kinase C eta)
- PRR15L (proline rich 15 like)
- PSD4 (pleckstrin and Sec7 domain containing 4)
- PZP (PZP alpha-2-macroglobulin like)
- RALGAPA2 (Ral GTPase activating protein catalytic subunit alpha 2)
- RNF43 (ring finger protein 43)
- RORC (RAR related orphan receptor C)
- SERPINA1 (serpin family A member 1)
- SIDT1 (SID1 transmembrane family member 1)
- SKAP1 (src kinase associated phosphoprotein 1)
- SLC5A1 (solute carrier family 5 member 1)
- SLPI (secretory leukocyte peptidase inhibitor)
- ST6GALNAC1 (ST6 N-acetylgalactosaminide alpha-2,6-sialyltransferase 1)
- STEAP4 (STEAP4 metalloreductase)
- SULT1A1 (sulfotransferase family 1A member 1)
- SYTL1 (synaptotagmin like 1)
- TC2N (tandem C2 domains, nuclear)
- TCEA3 (transcription elongation factor A3)
- TENT5C (terminal nucleotidyltransferase 5C)
- TFF3 (trefoil factor 3)
- THEM5 (thioesterase superfamily member 5)
- TJP3 (tight junction protein 3)
- TMC4 (transmembrane channel like 4)
- TMEM184A (transmembrane protein 184A)
- TMEM45B (transmembrane protein 45B)
- TMPRSS2 (transmembrane serine protease 2)
- TMPRSS3 (transmembrane serine protease 3)
- TNFSF10 (TNF superfamily member 10)
- TRBC1 (T cell receptor beta constant 1)
- TSTD1 (thiosulfate sulfurtransferase like domain containing 1)
- TTC22 (tetratricopeptide repeat domain 22)
- UBASH3A (ubiquitin associated and SH3 domain containing A)
- VIPR1 (vasoactive intestinal peptide receptor 1)
